Organism: Homo sapiens
Source: Harmonizome dataset TargetScan Predicted Nonconserved microRNA Targets
Set type: microRNA
Association: target gene-microRNA associations predicted using nonconserved miRNA seed sequences
Measurement: association by computational motif search

Genes (445):
PRR27, DISC1, WASF3, KRTAP9-3, ADAMTSL1, ZBED8L, UBXN2B, CFAP65, RAB2A, BMPR1A, ZIM3, DEGS1, MLLT10, BLOC1S5, EIF2AK3, FTSJ1, VHL, XAF1, RDH12, EME1, UBE2E2, MYO5A, TMEM69, KATNAL2, VAX1,
IFNA16, BAG3, GNL3, LOC389831, SCUBE2, VASH1, IL36G, FHDC1, RECQL5, ZNF570, TAF1L, GYG2, MFSD6L, PTPN23, FHIT, GPR83, COPS2, ARFGAP3, UTP18, ABHD14A, COL24A1, ZNF200, C1orf74, TTPA, IFNA14,
DENND2C, SRD5A1, IFNA7, ATG10, SLC39A3, GNB5, TMX4, IFIT3, AFG1L, SKP1, TMEM242, TECRL, CLTRN, RIN2, STK16, TIGD5, EPB41L4A, IGFL1, ANKRD28, CCDC110, MGP, SH2D4B, AZGP1, SEC14L4, CPB2,
NUMB, PHYKPL, SLC1A1, IL2RA, CCNP, PLPBP, PRDM9, ETV3, CLSPN, MEIOC, TBC1D20, SELL, DEFA6, C12orf76, DCSTAMP, ZFP82, MITF, COX20, DHRS9, RNF114, POLDIP3, NTRK2, NETO1, SFXN1, KRTAP9-8,
KRTAP9-2, GATM, CDK1, CD177, UPRT, ELAC1, TTI2, TIPE3, ZNF701, USP14, NEURL1, HTR3A, LHFPL5, SPIB, PSG4, TFF3, WDR91, DEFA3, PSG8, PSG1, KRTAP1-1, PAG1, C1orf162, HTR2B, JAML,
KIAA1328, USP40, DIS3, BATF2, SEL1L, ZWILCH, SYT10, OR5B2, HNRNPC, PSG7, TMA7, PLAC4, FAXC, KCNS2, RHBDD2, ZNF547, CYP2C9, SULT1E1, MSI2, LMO7, ELMOD1, DUXA, HLA-DOA, WWC2, SOX1,
HNF4A, ENO4, ANKUB1, NAA11, OCSTAMP, RIC1, NQO1, GOT1, DHX37, PRKX, CIRSR, AKAP5, EIF2A, NUDT10, ASB4, TCP10L2, PLA2G1B, M6PR, NFXL1, AIRE, ASPH, CCL7, C9orf40, ZBTB6, NETO2,
SPATA12, CLN6, IAPP, KNG1, ATP11B, PTPDC1, CLDN22, NOB1, PSMB11, H2AJ, ZNF823, HSBP1, SYT11, BTLA, USP18, QPRT, MRPL41, NPL, SLFN5, PLIN1, PKHD1L1, CCR2, TTPAL, TICRR, GEN1,
KCNU1, SLFNL1, COMMD2, AOC2, RIMKLB, P2RY8, ZDHHC11, JCAD, CCDC97, ZNF514, LHX4, PTPRQ, P2RY14, CLEC12B, VBP1, DMTF1, SKIC3, CBFB, GPD2, SIRT5, MAPK9, TLR2, CADM2, CHKA, SUSD2,
GOT2, SLC2A11, FAM241A, CCP110, ADAM10, USP54, RLIG1, HRH4, TIGIT, HDX, SRP72, BTN2A1, ZNF709, TCP10L, C5orf22, FNDC1, DMBX1, EAPP, ZNF471, MAPDA, SCRN2, NIPSNAP1, PGLYRP4, CDC20B, THSD7A,
HBS1L, DUT, DENND1B, MYO1B, DNAJC11, SLC4A8, RNMT, ABHD15, KIAA1614, RPGR, METTL8, ZNF136, CTR9, HHAT, CYP1A2, SOHLH2, ZNF460, SCOC, CCDC169-SOHLH2, PAGR1, SPINT3, S100PBP, BLOC1S3, NKTR, TEX35,
ZNF571, CTAGE1, PIK3CG, CTH, SH2D4A, PCDH15, ARL2BP, ARHGAP18, TAF1, CA2, CDK2AP1, BAAT, CD1E, FGD4, ENY2, SRSF8, PAPOLB, CDKL3, COL4A5, TOR1AIP2, HOGA1, GHR, KRT76, PTPN4, ZFP30,
EGR1, ZNF497, PDK1, AIPL1, GSTA4, PLAC8, KIF3C, DCTN5, CASP8, ASAP3, BDH2, RNF170, ARL13A, SUGP2, KANSL2, PACRGL, EBF1, YPEL5, CORIN, CNGA2, HLA-DPB1, STAC, ATRX, TMEM134, ABCB11,
NEDD9, KDM4C, TRIM26, KRT10-AS1, PNMA2, CNNM3, OR2C1, SLC30A8, TC2N, FREM1, BTN1A1, AKR1C2, AIF1L, RMND1, N4BP2L1, PLEKHG7, SCN4B, KLHL7, HCCS, MARCHF5, GOLGA4, HSF2, RASGEF1B, SMC2, LMNB2,
KRT2, WIPF2, PHLDB2, FN1, ZNF660, RWDD4, NUTM2G, COG5, NEIL2, KLB, STXBP5, POFUT4, CCDC169, WDR89, FBXO48, PLAUR, RPP30, DLG3, ZNF346, NOL6, SLC2A1, FUNDC2, NUS1, WDR87, RAD51D,
THRB, MMAA, LHX3, CLVS1, GABBR1, HOXA5, GOLGA6C, ENTPD3, TXNRD1, CD53, CTLA4, PATJ, AGO1, MGARP, SNX8, MUC20, GXYLT1, PDE5A, MRO, HECA, TREML2, MYO1E, ATG2B, UNC45B, CACUL1,
CELF2, ASB14, TIMELESS, C5orf47, POGK, TMEM182, TRIM24, SUMO3, CNGB1, NPTX1, CAMSAP1, CCDC140, MAJIN, APPL2, ACTMAP, C9orf152, FCHSD1, SYNCRIP, TCAF2, VDAC1, CNOT4, POU2F3, TRIM22, GOLGA6D, MANEA,
GOLGA6B, FKRP, C9orf163, RGS18, KIAA0319L, PTTG1IP, IL33R, MTMR2, CFAP44, MASP1, GOLGA6A, GPCPD1, AGPAT5, FBXW10B, UTP25, IL18, PXT1, MTHFSD, CIAPIN1, LCT

Set: hsa-miR-143
Link: http://www.targetscan.org/cgi-bin/targetscan/vert_70/targetscan.cgi?mirg=hsa-miR-143
